Relations of Homo sapiens ART3 in MSigDB transcription factor motif sets, through Pathway Commons

ART3 has its expression controlled by FOXO1; HNF4A; MEF2A; TBP; ZEB1.